Set: digestive tract mesoderm development (GO:0007502)
Species: Danio rerio
Database: FishEnrichr library GO Biological Process GeneRIF
Set type: genes linked to the term through PubMed papers that mention both

Genes (13):
aqp8a.1, gata4, wnt11, fgf3, tbx1, pax3b, fgf10a, stmn2b, ihha, fgf8a, lamb1a, fgf20b, mgaa
